Chlorpyrifos
Homo sapiens, Harmonizome dataset CTD Gene-Chemical Interactions

An organic thiophosphate that is O,O-diethyl hydrogen phosphorothioate in which the hydrogen of the hydroxy group has been replaced by a 3,5,6-trichloropyridin-2-yl group. (Chemical Entities of Biological Interest Ontology, CHEBI_34631)

Link: http://ctdbase.org/detail.go?type=chem&acc=D004390
Set type: chemical
Association: gene-chemical associations by manual literature curation
Measurement: association by literature curation

Genes (77):
SOD1, CHRM3, MAPK3, FOS, BAX, PON1, NGF, AHR, BCL2L1, CASP3, TNF, GNRH1, NFE2L2, CYP2C9, CHRM4, FAAH, MAPK8, MAPK1, GRK2, CYP3A4, ESR1, HMOX1, ITGAX, SLC22A2, CYP3A7,
AKT2, PPP2R3B, CYP2C19, CYCS, BCHE, IL1B, CYP2B6, NR1I3, OXT, TGM2, PARP1, CASP9, CYP3A5, PPARG, AR, CYP2D6, FSHB, CGB3, CYP1A1, CES1, GPT, IL10, HYDIN, CD83, ACHE,
CHRM2, CYP1A2, IL6, CYP2E1, GSTA1, CLIP3, CD33, BCR, CAT, NCEH1, BDNF, TH, NR1I2, ANXA5, STAR, APEH, GSR, GOT1, PTGS2, ABCB1, MGLL, GPX1, LDHC, CHRM1, CD86,
ALPL, SOD2
